neuropeptide signaling pathway (GO:0007218)
Caenorhabditis elegans, WormEnrichr library Coexpression Predicted GO Biological Process 2018

Set type: genes predicted for the term from their co-expression with genes already linked to it

Genes (200):
cmk-1, nac-3, unc-18, egl-23, capa-1, dop-5, glc-3, klu-2, cat-1, dop-3, marc-5, flp-22, unc-9, lgc-58, ser-4, unc-2, mec-18, twk-7, unc-47, cha-1, irk-1, acy-2, cka-2, lgc-41, snt-4,
flp-18, unc-10, mec-2, mec-1, trk-1, cdkl-1, F43C9.2, gnrr-4, sbt-1, dop-2, flp-11, ckk-1, tbc-8, nlp-7, npr-3, ncx-4, gbb-1, npr-1, twnk-1, gpa-2, rbf-1, pdfr-1, unc-17, rimb-1, npr-27,
sol-1, odr-10, lgc-46, egl-21, cal-4, tax-6, cpna-4, twk-29, ida-1, gpa-7, mgl-3, M03C11.1, mod-1, lgc-56, daf-38, ins-1, F10E7.9, ceh-24, ins-18, abts-3, unc-104, aex-6, tag-180, snt-3, unc-25,
npr-16, cho-1, nlp-14, saeg-1, mec-7, casy-1, glr-5, madd-4, dyn-1, snt-5, pde-1, daf-37, snt-1, rab-37, tyra-3, jnk-1, egl-36, snet-1, snn-1, flp-17, aat-5, gpa-3, syd-1, flp-9, egl-47,
ser-7, snt-7, F21D12.3, flp-3, lgc-38, pde-4, tyra-2, rab-3, trp-1, ubc-17, cpx-1, rgs-3, lgc-39, npr-18, unc-79, plc-1, aex-3, gpa-14, lgc-30, olrn-1, flp-16, klu-1, unc-58, sng-1, flp-20,
glr-3, mps-1, mec-4, gar-2, F54C9.7, egl-3, amt-3, ins-17, acr-2, gpcp-1, kin-1, npr-28, trp-2, kvs-1, qui-1, flp-1, gcy-15, odr-2, ubc-21, twk-43, gar-1, avr-14, rga-6, unc-36, ccb-1,
unc-13, cpna-5, unc-43, ckr-2, kcnl-2, tbc-16, flp-13, K09E9.4, nca-2, tom-1, acr-19, cab-1, sta-1, flp-8, twk-17, unc-80, cwp-5, acr-12, scd-2, unc-77, slo-2, nlp-1, tpa-1, odr-3, sulp-1,
ptl-1, cdka-1, lgc-57, tig-2, gbb-2, mec-17, dop-1, pde-3, flp-12, flp-7, unc-41, daf-5, eat-4, mec-9, lite-1, unc-14, ser-2, pag-3, ceh-23, unc-7, clip-1, cal-2, flp-21, lron-14, unc-103
